Cancer cell, Blood, Prostate Cancer
Homo sapiens, CellMarker 2.0

Cell Ontology: CL:0001064
Papers: Highly specific electrochemical analysis of cancer cells using multi-nanoparticle labeling. Angewandte Chemie (International ed. in English) 2014 (PMID 25283158)
Tissue: Blood
Condition: Prostate Cancer

Marker genes (1):
- FOLH1 (folate hydrolase 1): reported as PSMA; experiment (PMID 25283158)
